Phenotype: ciliary transition zone assembly
Species: Danio rerio
Database: ZFIN single-gene phenotypes, by affected structure or process
Description: The aggregation, arrangement and bonding together of a set of components to form a ciliary transition zone.
Identifier: GO:1905349
Synonyms: cilial transition zone assembly; cilial transition zone formation; ciliary transition zone formation; cilium transition zone assembly; cilium transition zone formation
Parent terms: is a cellular component assembly; part of cilium assembly
Aspect: biological process

Genes whose perturbation gives this phenotype (1):
- pam (peptidylglycine alpha-amidating monooxygenase): (disrupted) pam<mbg5/mbg5> ZDB-PUB-180316-2
